Organism: Homo sapiens
Source: miEAA, GO Annotations indirect mature

microRNAs (1):
- hsa-miR-335-5p

microRNA set: egg activation (GO:0007343)
